# synaptic signaling

Organism: Bos taurus
Source: Gene Ontology annotations
Aspect: biological process
Evidence codes: IEA electronic annotation; ISS sequence or structural similarity

Cell-cell signaling to, from or within a synapse.

Genes annotated directly (4):
- GRM1 (glutamate metabotropic receptor 1): involved in, IEA
- CALB2 (calbindin 2): involved in, IEA; ISS
- AGRN (agrin): involved in, IEA
- CHRM5 (cholinergic receptor muscarinic 5): involved in, IEA

Further genes annotated to more specific terms (200):
GLRA1, RAB3A, GRIN2D, VAMP2, INSYN1, NPY, HTR4, CDK5R1, PLG, CPLX3, CHRND, CHRNB2, STX19, SPG11, GABRR3, CHRNE, GLRB, HRH4, GABRA5, SHISA6, RIMS1, LOC112441549, STXBP2, RIC3, DRD4,
HTR1E, LIN7C, GABRA3, C1QL4, P2RX4, STAC3, GRK2, SNCA, STXBP1, CNR2, HTR2B, KCNMA1, SYN3, ITGAE, P2RX2, OTOF, GABRA4, IL1RAP, DAG1, SYT8, HTR1B, HRH1, SYT1, GRIK4, FABP5,
CHRNB3, HRH3, GRIN2B, SNAP25, P2RX6, HTR5A, SNCB, GRIA3, DLG3, LIN7B, SV2C, GRID2, SNCG, TH, C1QL2, SV2B, DRD1, DRD2, SLC18A3, KPNA1, CBLN1, CHRM1, ADORA2A, CHRNB4, TENM2,
CHRNA5, A0AAA9S9T4, RGS10, C1QL1, GABRR2, HTR5B, PDLIM4, DOC2A, NLGN3, P2RX7, SLC6A5, RPH3AL, CHRM3, CHRNA2, F2R, UNC13C, HAPLN4, ARRB2, SYT3, DLG1, GABRA2, LIN7A, GABRG2, GABRB1, SNAP29,
LY6H, VGF, PMCH, SLC17A6, CNR1, GABRQ, NAPB, SYN2, SNAP47, NPAS4, P2RX1, CHRNA10, SLC6A2, GABRP, NPFF, GABRB2, CHRNB1, TAAR8, CHRNG, NAPA, HTR7, G3MZX4, DLG4, PDZD11, CHRM4,
CHRNA4, CPLX2, GABRG1, PPFIA3, GRIN2C, CBLN3, A0AAF6YH10, HTR1D, PVALB, GLRA4, NOS1, ELFN2, CHRNA1, NTRK2, LRRK2, UNC13B, GABRA1, PRKCB, GRIN2A, PRR7, LYNX1, CPLX4, HTR2A, GABRB3, FGF22,
GJD2, RPH3A, DRD5, HTR1A, NOTCH1, CHRM2, CADPS2, PNOC, PTPRS, CHRNA3, DOC2B, GRIA2, CACNB2, VPS54, GRM7, GLRA3, OPRM1, CEP89, UNC13A, HTR6, STX1B, NR3C1, EFNB3, GNA11, SLC17A7,
ANXA9, CADPS, DAGLA, GRIN3A, DRD3, PTPRD, RAPSN, GABRA6, HTR1F, DLG2, CPLX1, C1QL3, GRIN3B, ELFN1, MPP2, P2RX3, CHRNA7, SYT10, SYN1, CHRNA6, IGSF21, RELA, CHRNA9, SV2A, EEA1

Identifier: GO:0099536
Parent terms: is a cell-cell signaling
Child terms with annotated genes: postsynaptic signal transduction (35); synaptic signaling by nitric oxide (1); trans-synaptic signaling (182); synaptic signaling via neuropeptide (4); signal release from synapse (32)
